Organism: Rattus norvegicus
Source: Rat Genome Database disease ontology annotations
Evidence codes: ISO sequence orthology

Genes annotated directly (4):
- Adcy3 (adenylate cyclase 3): ISO from ClinVar PMID:25741868
- Cck (cholecystokinin): ISO PMID:8988922
- Ghrl (ghrelin and obestatin prepropeptide): ISO PMID:15788704
- Nexmif (neurite extension and migration factor): ISO from ClinVar PMID:25741868

Further genes annotated to more specific terms (1):
- Comt (catechol-O-methyltransferase)

Disease: Bulimia
Eating an excess amount of food in a short period of time, as seen in the disorder of BULIMIA NERVOSA. It is caused by an abnormal craving for food, or insatiable hunger also known as 'ox hunger'.
Identifier: DOID:9004099
Synonyms: Binge Eating; Bulimias
Parent terms: is a Hyperphagia
Child terms with annotated genes: bulimia nervosa (1)
